BJHTERT
Homo sapiens, Harmonizome dataset CCLE Cell Line Gene CNV Profiles

cell line derived from skin (Cancer Cell Line Encyclopedia)

Set type: cell line
Association: gene-cell line associations by copy number variation of gene across cell lines
Measurement: copy number variation by microarray

High copy number (5):
LOC401010, MIR4784, LOC150776, MZT2A, FAM86B2

Low copy number (20):
HRNR, ACACB, CATSPERE, ATP2B3, KCNE1, WNT5B, TMEM156, RASSF2, PCOLCE2, GRIP1, MGAT5, LYN, GSG1L, CC2D2B, FAM238C, ENTPD1-AS1, ZNF681, RPSA2, PRDM16, ABR
